hypogonadotropic hypogonadism 2 with or without anosmia
Xenopus tropicalis, Alliance of Genome Resources disease annotations

A hypogonadotropic hypogonadism that has material basis in heterozygous mutation in the FGFR1 gene on chromosome 8p11, sometimes in association with mutation in other genes.

Identifier: DOID:0090083
Synonyms: HH2; KAL2; Kallmann syndrome 2
Parent terms: is a autosomal dominant disease; is a hypogonadotropic hypogonadism; is a Kallmann syndrome
Evidence codes: IEA electronic annotation

Associated genes (1):
- fgfr1 (fibroblast growth factor receptor 1): implicated via orthology, IEA based on FGFR1 (Hsa)
